# 46,XX sex reversal 5

Organism: Xenopus tropicalis
Source: Alliance of Genome Resources disease annotations
Evidence codes: IEA electronic annotation

A 46,XX sex reversal that is characterized by genital virilization in 46,XX individuals, associated with congenital heart disease and variable somatic anomalies including blepharophimosis-ptosis-epicanthus inversus syndrome and congenital diaphragmatic hernia and that has material basis in heterozygous mutation in the NR2F2 gene on chromosome 15q26.

Associated genes (1):
- nr2f2 (nuclear receptor subfamily 2 group F member 2): implicated via orthology, IEA based on NR2F2 (Hsa)

Identifier: DOID:0080943
Synonyms: SRXX5
Parent terms: is a autosomal dominant disease; is a 46,XX sex reversal
